Organism: Homo sapiens
Source: miEAA, miRWalk GO mature

microRNAs (38):
hsa-miR-20a-5p hsa-let-7a-5p hsa-miR-101-3p hsa-miR-196a-5p hsa-miR-500a-5p hsa-miR-100-5p hsa-miR-16-5p hsa-miR-346 hsa-miR-342-3p hsa-miR-520c-3p hsa-miR-532-3p hsa-miR-3620-3p hsa-miR-328-3p hsa-miR-34a-5p hsa-miR-30c-5p hsa-miR-17-5p hsa-let-7d-5p hsa-let-7b-5p hsa-miR-1260b hsa-miR-7-5p hsa-miR-425-5p hsa-miR-335-5p hsa-miR-130a-3p hsa-miR-186-5p hsa-miR-93-5p
hsa-miR-106a-5p hsa-miR-30a-5p hsa-miR-142-3p hsa-miR-24-3p hsa-miR-423-3p hsa-miR-155-5p hsa-miR-222-3p hsa-miR-193b-3p hsa-miR-26a-5p hsa-let-7g-5p hsa-miR-484 hsa-miR-15a-5p hsa-miR-106b-5p

microRNA set: GO0046914 transition metal ion binding
